Organism: Rattus norvegicus
Source: Gene Ontology annotations
Aspect: biological process
Evidence codes: IDA direct assay

Genes annotated directly (1):
- Apobec1 (apolipoprotein B mRNA editing enzyme catalytic subunit 1): involved in, IDA PMID:9792439

GO term: positive regulation of mRNA modification
Any process that increases the rate, frequency, or extent of the covalent alteration of one or more nucleotides within an mRNA molecule to produce an mRNA molecule with a sequence that differs from that coded genetically.
Identifier: GO:0090366
Parent terms: is a regulation of mRNA modification; is a positive regulation of mRNA metabolic process
Regulates: positively regulates mRNA modification
